# cyclic purine nucleotide metabolic process

Organism: Homo sapiens
Source: Gene Ontology annotations
Aspect: biological process
Evidence codes: IEA electronic annotation; IMP mutant phenotype

The chemical reactions and pathways involving a cyclic nucleotide, a nucleotide in which the phosphate group is in diester linkage to two positions on the sugar residue and the base is a purine.

Genes annotated directly (2):
- AMPD2 (adenosine monophosphate deaminase 2): involved in, IMP PMID:23911318
- PDE2A (phosphodiesterase 2A): involved in, IEA

Further genes annotated to more specific terms (45):
- ADCY1 (adenylate cyclase 1)
- ADCY10 (adenylate cyclase 10)
- ADCY2 (adenylate cyclase 2)
- ADCY3 (adenylate cyclase 3)
- ADCY4 (adenylate cyclase 4)
- ADCY5 (adenylate cyclase 5)
- ADCY6 (adenylate cyclase 6)
- ADCY7 (adenylate cyclase 7)
- ADCY8 (adenylate cyclase 8)
- ADCY9 (adenylate cyclase 9)
- ADCYAP1R1 (ADCYAP receptor type I)
- ADNP (activity dependent neuroprotector homeobox)
- CARTPT (CART prepropeptide)
- EDNRB (endothelin receptor type B)
- EPHA2 (EPH receptor A2)
- GNAT1 (G protein subunit alpha transducin 1)
- GUCA2B (guanylate cyclase activator 2B)
- GUCY1A1 (guanylate cyclase 1 soluble subunit alpha 1)
- GUCY1A2 (guanylate cyclase 1 soluble subunit alpha 2)
- GUCY1B1 (guanylate cyclase 1 soluble subunit beta 1)
- GUCY1B2 (guanylate cyclase 1 soluble subunit beta 2 (pseudogene))
- GUCY2C (guanylate cyclase 2C)
- GUCY2D (guanylate cyclase 2D, retinal)
- GUCY2F (guanylate cyclase 2F, retinal)
- NPPA (natriuretic peptide A)
- NPPB (natriuretic peptide B)
- NPPC (natriuretic peptide C)
- NPR1 (natriuretic peptide receptor 1)
- NPR2 (natriuretic peptide receptor 2)
- NTSR1 (neurotensin receptor 1)
- PDE10A (phosphodiesterase 10A)
- PDE1A (phosphodiesterase 1A)
- PDE4A (phosphodiesterase 4A)
- PDE4B (phosphodiesterase 4B)
- PDE4C (phosphodiesterase 4C)
- PDE4D (phosphodiesterase 4D)
- PDE5A (phosphodiesterase 5A)
- PDE7A (phosphodiesterase 7A)
- PDE7B (phosphodiesterase 7B)
- PDE8A (phosphodiesterase 8A)
- PDE8B (phosphodiesterase 8B)
- PDE9A (phosphodiesterase 9A)
- PTH (parathyroid hormone)
- PTHLH (parathyroid hormone like hormone)
- RUNDC3A (RUN domain containing 3A)

Identifier: GO:0052652
Synonyms: cyclic purine nucleotide metabolism
Parent terms: is a purine nucleotide metabolic process; is a cyclic nucleotide metabolic process
Child terms with annotated genes: cAMP metabolic process (25); cGMP metabolic process (22)
